# Leukemia_Larsson06_44genes

Organism: Homo sapiens
Source: GeneSigDB
Tissue: Leukemia
Study organism: Human
Platform: affy_U133A
Source paper: PMID 16423051, Table11

Table 1.  Dendritic cell markers expressed by monocyte-derived dendritic cells (MoDCs) and MUTZ-3 dendritic cells (MUTZ-3-DCs) in their immature (0 hr) and mature (48 hr) states 1. M60333  M60334  AA807056  NM_021983 and NM_002125. GM-CSFR  granulocyte–macrophage colony-stimulating factor; ICAM  intercellular adhesion molecule; IL  interleukin; TLR  Toll-like receptor; TNF  tumour necrosis factor; HLA  human leucocyte antigen. Fluorescence signal intensity values are indicated as follows: not expressed (–)  fluorescence signal intensity value <100 (+)  100–1000 (++) and >(+++). Genes expressed in one array out of two (+?).

Genes (43):
- TNFSF4 (TNF superfamily member 4)
- TNFRSF1A (TNF receptor superfamily member 1A)
- IL1R2 (interleukin 1 receptor type 2)
- CCR5 (C-C motif chemokine receptor 5)
- LY75 (lymphocyte antigen 75)
- CD68 (CD68 molecule)
- IL1R1 (interleukin 1 receptor type 1)
- CD86 (CD86 molecule)
- PTGER4 (prostaglandin E receptor 4)
- CD209 (CD209 molecule)
- TLR2 (toll like receptor 2)
- LAMP3 (lysosome associated membrane protein 3)
- ITGAX (integrin subunit alpha X)
- CXCR4 (C-X-C motif chemokine receptor 4)
- TNFSF9 (TNF superfamily member 9)
- CD44 (CD44 molecule (IN blood group))
- IL4R (interleukin 4 receptor)
- ITGAM (integrin subunit alpha M)
- HLA-A (major histocompatibility complex, class I, A)
- CCR7 (C-C motif chemokine receptor 7)
- CD40 (CD40 molecule)
- TNFRSF11A (TNF receptor superfamily member 11a)
- CSF2RA (colony stimulating factor 2 receptor subunit alpha)
- CCR2 (C-C motif chemokine receptor 2)
- IL12B (interleukin 12B)
- ANP32B (acidic nuclear phosphoprotein 32 family member B)
- AQP3 (aquaporin 3 (Gill blood group))
- CD80 (CD80 molecule)
- TNFRSF9 (TNF receptor superfamily member 9)
- IL2RA (interleukin 2 receptor subunit alpha)
- CD1A (CD1a molecule)
- CD2BP2 (CD2 cytoplasmic tail binding protein 2)
- ANPEP (alanyl aminopeptidase, membrane)
- ICAM1 (intercellular adhesion molecule 1)
- CD83 (CD83 molecule)
- TNFRSF1B (TNF receptor superfamily member 1B)
- HLA-B (major histocompatibility complex, class I, B)
- TLR4 (toll like receptor 4)
- CD34 (CD34 molecule)
- CD33 (CD33 molecule)
- FCER2 (Fc epsilon receptor II)
- FCGR2A (Fc gamma receptor IIa)
- CCR1 (C-C motif chemokine receptor 1)
